Organism: Homo sapiens
Source: DSigDB
Evidence: ChEMBL activity

Targets (2):
- SLC5A1 (solute carrier family 5 member 1)
- SLC15A1 (solute carrier family 15 member 1)

Compound: CHEMBL486028
